# TBX3 (T-box transcription factor 3)

Organism: Homo sapiens
Source: ChEA3 tissue library, muscle
Content: genes co-expressed with the factor in samples of this tissue

Co-expressed genes (300):
TBX4, TPST1, CLIP2, FOXF1, FNDC11, HS3ST3A1, TDO2, STRA6, LPCAT1, TLE3, HS3ST3B1, COL6A2, LINGO2, PTK7, DIO3, LRFN5, COLEC12, KDR, GULP1, KCND1, FGD1, PRRX2, PLD2, FGFR1, TENM4,
SH3BP1, KLHL17, MEIS3, SERP1, GFRA3, SALL4, CELSR3, CUL7, GPSM1, CREB3L1, NFATC4, GRIN3B, ARHGEF3, OSBPL5, BASP1, RARB, DLG4, PCOLCE, MCHR1, LRRC75B, ARHGEF19, COL6A3, KCNA3, IER5L, LEF1,
NR0B1, MTCH1, EPHB4, LRP11, PRMT2IP, HTR1E, OPRL1, FOXQ1, RSPO2, CTBP2, VAT1, BAMBI, TLX1, NLGN2, HMGA1, CDC42EP5, CAPN5, PTPN13, TBX2, AGPAT4, TSPAN5, SIPA1, REN, RAB34, APBA2,
MEIS3P2, TRIOBP, EVA1B, IGF2BP2, COL6A1, FSCN1, SP6, DGKQ, SOCS1, MAPK7, PRCP, AMPD2, EGFL6, ABL1, TSHZ1, IFT140, SLC39A2, SH3PXD2B, SDC1, NFKBIZ, TMEM158, SLC25A1, METTL27, HOXD12, PCDHGB7,
SHISA5, MAGED4B, NKD2, MEIS3P1, PROK1, TKT, CRHBP, CD276, F2RL1, TM9SF4, SRC, SPATA2L, FAM86GP, GABRQ, CDH24, LAMC3, UNC119B, TCIRG1, EVX1, RUSF1, GRIN2D, KDELR1, SCARA3, RARG, PERP,
P3H3, NHLRC4, SV2A, ARHGEF40, RPL29P19, DNM1, IER2, CDR2L, CACNB3, CHSY1, DZIP1, TSPAN11, PIK3R2, MTMR11, CLIP3, SEPTIN9, TRERF1, PMP22, NYAP1, EVX2, NAGA, SUFU, HSD17B14, NUMBL, FAM163B,
NID2, KCNQ2, APCDD1, TRIP6, NAB2, GOLPH3, SND1, MEX3D, CYBA, TMEM200B, TMEM51, TBC1D16, EMILIN1, SNAI2, ARSI, ZNF516, KIF26A, CCN4, ZNF837, IMPDH1, ITPKC, FERD3L, EFNA2, CDC42EP4, FBXL19,
TMEM39A, MROH6, SLC2A10, OTUB2, HS1BP3, BAIAP2L1, SHKBP1, TIMP3, TWSG1, LIN28A, ROR2, FOXO3B, TRHDE, SURF4, MSX2, WDR86, TCF3, TMEFF1, PCDH18, SNX32, SGSH, RP11-579D7.8, MTCL3, LIMK1, RAB38,
MBOAT7, RGS19, CDH10, MOGS, MEN1, ENTREP2, GNL1, NADK, MINK1, MOV10, SDCBP, PITX1, CRTAP, SPON2, UNC5A, ATP8B2, COTL1, TGFBR3, FEZ1, TBL1X, CYFIP1, NPW, SOWAHC, RRBP1, SEPTIN6,
FBXL12, SLC25A22, CNN2, C14orf132, TPBG, MXD4, MXRA8, NT5DC2, NOL4L, MARCKS, NR2F1, FOXP4, ASIC2, B3GNT9, SLC38A5, TGFB1, ORAI3, TRIM27, SULT4A1, COPA, TRAFD1, CCDC74B, TUB, SSH3, TTC21A,
AC009133.22, STX5, CCDC184, RAB13, EML3, P3H1, ARFGAP1, LRRC41, PGRMC1, GPR108, SMARCD2, FIGNL2, ADGRA2, LPIN2, FOXF2, ARSL, LEMD2, TSPAN4, CSRNP1, TRIM46, RIN1, SCAMP4, MYO9B, ACTG1, BDKRB2,
ZNF395, CLSTN1, IP6K1, ACP3, AP2B1, UNC45A, PCSK4, PRDM6, JUND, TNFRSF10B, IGDCC3, SSTR1, SLC35B2, TTYH3, HDAC7, LDOC1, PELI1, ARHGEF1, PCNX3, CLMB, MDFI, FGFR2, AP2A2, TRIM6, KDM5B
